Gene list: ubiquitylation
Species: Homo sapiens
Database: Harmonizome dataset Phosphosite Textmining Biological Term Annotations
Set type: biological term
Association: protein-biological term associations by occurrence of biological term in abstracts of publications describing phosphosite on protein
Measurement: association by text-mining

Genes (67):
PJA2, TBL1X, DLG1, SNAI1, DCLRE1C, MCL1, KDR, MYC, TLN1, SRC, JUNB, PTEN, BMI1, EGFR, NEDD4L, KEAP1, MDM2, KATNA1, H2AC4, NFE2L2, PLCG1, CLSPN, UHRF1, PCNA, PIK3R2,
CBL, FBXW5, CDC25A, RET, AURKA, CFLAR, CDKN1A, CDKN1C, RUNX3, CDKN1B, CHEK2, TBL1XR1, CUL3, RGS13, RPA2, PRKN, NCOA3, AMBRA1, DEPTOR, CDC25B, H2BC15, RBBP8, TRIM32, CCNE2, FBXW7,
UBE2A, BIK, MECP2, HERC2, MYB, PINK1, CTNNB1, FBXO4, DTL, RBX1, SNCAIP, RAG2, CCND1, POLR2A, RBPJ, BMAL1, TP53
